Organism: Mus musculus
Source: Enrichr library Allen Brain Atlas
Set type: genes expressed above or below the brain average in a brain structure
Resource: http://www.brain-map.org/

Up-regulated or higher (301):
ACSM2A Actg2 Acvr1b Adam17 Adipor1 Alg9 Ankrd61 Ap4s1 Apba3 Apbb1 Aqp2 Arfip2 Arhgap32 Arid5b Armcx3 Arnt2 Atp1a1 Atp2a2 Atp6v1h Atrx Bak1 Bcas2 Bcor Bdkrb1 Bhlhe40
Bicra Bmf Bpifb2 Bsn C15ORF39 C17ORF53 C17ORF59 C17ORF75 C2ORF70 C9ORF41 Camp Capn10 Capn13 Casp3 Cbx1 Ccdc90b Ccn1 Ccr5 Cd2ap Cd2bp2 Cd34 Cd84 Cdipt Cdkn1a Cds1
Cfap251 Chmp4c Chrm3 Chrna2 Chrnb1 CLEC18B Clk3 Clps Clstn3 Cnnm1 Cntn3 Col13a1 Col9a2 Cpne8 Crebbp Creg2 Ctrc Cxadr Cyb5rl Cyfip2 Dach2 Dctn6 Dennd5b Dkk3 Dnajc6
Dpf1 Dpp10 Dusp3 Dusp6 Dvl2 Dync2i1 Ebi3 Elovl2 Ephb6 Exosc10 Fadd Faf2 Fam117b Fbxl12 Fem1b Fgf5 Fgf6 Fgf9 Fhip1b Flrt1 Fmo3 Fosb Fyb1 Gadd45b Gale
Galnt12 Gatad2b Gipc1 Glp2r Glt8d2 Gpi1 Hacd2 Has2 Helb Herc4 Hes5 Hirip3 Hkdc1 Hmgcr Hoxa5 Hoxb4 Hoxc12 Hsf2bp Hspa2 Htatip2 Igsf9 Igsf9b Insm2 Jsrp1 Junb
Kbtbd12 Kcnq5 KIAA1244 KIAA1462 Krt80 Lamc2 Ldb2 Lilra5 LOC100129924 LOC102723903 Loxl3 Lratd2 Madd Maf1 Maff Magi2 Man2b1 Man2c1 Mapkbp1 Mb Mbd3 Lpcat4 Mcph1 Mef2d Meis3
Mib2 Mical2 Mif4gd Mmp27 Mst1r Mto1 Mybl1 Myl4 Myo5a Naif1 Ncoa5 Nectin3 Neurog1 Nfix Ngrn Nhej1 Nherf4 Nop53 Npnt Nr4a1 Nr4a3 Nsmce2 Ntm Ntrk2 Nudt16l1
Opn1mw Opn1sw Or2c1 Osbpl10 Oxct1 Pak5 Pcdha12 Pcsk1 Pdlim1 Per1 Pfkm Pgap4 Pi16 Pim3 Pkn1 Plp2 Pomgnt1 Popdc2 Ppid Ppme1 Ppp2r2c Prag1 Prap1 Psd3 Psmb7
Psmc3ip Psmf1 Ptpn23 Ptpn5 Ptprs Rab11fip4 Rab5b Rab6b Ralbp1 Rbfox2 Rgs7 Rhoc Rictor Rnf24 Rock1 Rps27a Rxrg Rxylt1 S100a4 Sack1f Satb1 Satb2 Scamp5 Scarf1 Schip1
Sdhaf2 Sdk2 Septin1 Setd1a Sft2d1 Sgk2 Sh2b2 Slc10a1 Slc14a2 Slc27a5 Slc28a1 Slc39a8 Slc46a1 Slc4a10 Slc5a6 Slc61a1 Slc7a6 Slitrk1 Smpd1 Smpdl3b Smyd5 Snrnp25 Snrpa1 Snw1 Snx14
Sox17 Spag5 Spam1 Specc1l Srd5a2 Ssbp3 St6galnac2 Strbp Stx1b Sulf2 Susd5 Syt8 Sytl2 Taf2 Tatdn2 Tbc1d21 Tbr1 Tcf20 Tecta Tg Tgfbr1 Ticam2 Tinf2 Tlcd3b Tmed9
Tmem132d Tmem19 Tnrc18 Tppp Trib1 Trim32 Trit1 Trpv1 Tsga10 Tsks Tspan14 Ube3d Ubtd2 Ugt2a2 Ulk3 Vps13a Wipf2 Wnk2 Yju2 Ywhaz Zbtb16 Zbtb7a Zfp74 ZNF175 ZNF606
ZNF780A

Down-regulated or lower (300):
Abcd4, Abcg2, Abhd5, Acaa2, Acadsb, Acmsd, Adam28, Adamts12, Adi1, Aif1l, Aimp2, Akr1b10, Aldh18a1, Als2, Ankrd28, Ankrd55, Apool, Aqp4, Arhgap24, Arhgef10, Arhgef16, Ascc3, Asf1b, Atg4a, Atp2c2,
Axin1, Baz2b, Bbox1, Bcl2l10, Bhlha15, C14ORF37, C16ORF92, C1ORF85, C1qtnf6, C5ORF45, C8ORF37, Capza1, Capza3, Carm1, Ca3, Catsper3, Catsperb, Cav1, Ccdc78, Ccdc83, Ccl28, Ccnj, Ccr8, Ccrl2, Cdh16,
Cep350, Chek1, Clca1, Cldn17, Cldn9, Cln3, Cnot6, Col11a1, Col5a2, Col6a6, Colec12, Cradd, Creb3l3, Ctla4, Ctnna3, Cubn, Cul7, Cxcr4, Cysltr1, Ddc, Dgka, Dgkq, Dhrs7, Dhrs7c, Dlk1,
Dnase2a, Dph2, Dpy19l4, Dytn, Eddm3b, Edem1, Elmo3, Elovl5, Enox2, Enpp4, Entpd2, Entpd5, Etaa1, F2, F2r, Fah, Fgb, Fgfr1, Fgl1, Fkbp14, Foxa1, Fzd4, Gal, Galc, Galnt1,
Gfap, Gfi1b, Ghdc, Gk, Glo1, Gmps, Gpn3, Gpr137, Gpr45, Gtf3c5, H1f8, Hadh, Haus8, Hoxc4, Hsf2, Hspb6, Hspb8, Ift52, Il13ra1, Il6ra, Ino80c, Inpp4b, Insrr, Ints3, Irf6,
Itih5, Katna1, Kcne4, Kcnj13, Kcnk13, Kctd21, KIAA0391, Lamb2, Lgals8, Lhfpl3, Lig1, LOC100507656, LOC730159, Lrch1, Lrp5, Lrrc8e, Lyzl1, Maob, Gckr, Mapk1ip1l, Marchf3, Marveld2, Mbtd1, Mdc1, Med8,
Mepce, Mgarp, Mia2, Micos10, Mip, Mkrn1, Mmp9, Mmut, Mogat2, Mycbpap, Mylk, Naa16, Naga, Nell1, Nfkbie, Nhs, Nmu, Nphs2, Nts, Nup43, Odad2, Olfm4, Olfml1, Or11h6, Or1n2,
Or4c3, OR4C45, Osgin1, Paics, Palb2, Panx3, Pag1, Parva, Pcgf1, Pcsk6, Pdk4, Peli3, Pigf, Phactr2, Pigv, Pik3r4, Pkd2l2, Pla2g4a, Plbd1, Plch1, Plekhf2, Pnma3, Pofut2, Pold2, Polr3e,
Pou2f1, Pou4f3, Ppcs, Prelid3b, Prelp, Prr5l, Ptgr2, Ptpn18, Pts, Rab43, Rad9b, Rcc1l, Rec8, Ret, Rftn1, Rfxank, Rhbdf2, Rhod, Rnf151, Rnpc3, Rps13, Rufy4, Scarb1, Sdc2, Sdc4,
Sec31b, Sema3d, SERPINA1, Serpind1, Siglec1, Slc13a1, Slc15a3, Slc16a4, Slc25a24, Slc26a2, Slc2a4, Slc36a4, Slc39a12, Slc4a4, Slc5a11, Slc5a3, Slc6a9, SLCO6A1, Snx20, Snx22, Spag1, Sparc, Srpra, Steap4, Tas2r142-ps5,
Tbc1d4, Tbck, Tbrg4, Tbxas1, Tgfb2, Tgif2lx1, Th, Timd4, Tm7sf2, Tmc4, Tmem171, Tmem176a, Tmem205, Tmem207, Tmem209, Tmem219, Tmem53, Tmpo, Tmprss12, Tmprss6, Tmub1, Tnk1, Tpp2, Tppp3, Trabd,
Traf3ip2, Trib3, Trpc7, Tslp, Tspan4, Ttc12, TTC30A, Twsg1, Txndc5, Use1, Usp54, Vegfd, Vit, Vmo1, Vpreb3, Vwa1, Vwf, Yif1a, Zbtb20, Zdhhc12, Zfp42, Zfp618, ZNF502, Zng1, Zup1

Set: Retrosplenial area, lateral agranular part, layer 6a
